# ZR75 1

Organism: Homo sapiens
Source: Enrichr library NCI-60 Cancer Cell Lines
Set type: genes highly expressed in a cancer cell line relative to other lines
Resource: http://biogps.org/downloads/

Genes (440):
MARCHF6, ABCA2, ABHD18, ACAD8, ACAP2, ACBD4, ACSF2, ACYP1, ADNP2, AGGF1, AGR2, AKAP10, AKT1, ALDH6A1, ALMS1, ANK3, AOPEP, APBB3, ARHGAP15, ARL3, ARPIN, ASIC3, ATF7IP, ATP5F1C, ATP5MJ,
ATP8B1, AUTS2, BAIAP3, BDH1, BPTF, BRWD1, C2CD2L, C5AR2, CA12, CACNA1I, CACNB3, CALCR, CD163, CD36, CD40, CDH10, CELSR1, CEP295, CEP70, CFAP298, CFDP1, CKMT2, CLDN3, CLIC3, CLN8,
CLPS, COG7, COIL, COPS5, COX15, COX4I1, COX8A, CPT1A, CRABP2, CSAD, CSPP1, CUEDC1, CYB561, CYP27B1, DAAM1, DBT, DCPH1, DDHD2, DDR1, DELE1, DGLUCY, DHTKD1, DKFZP547G183, DLG1, DLG5,
DLX4, DNAJC28, DNALI1, DVL3, EAPP, EFCAB11, EFHD1, EFNA3, EIF4A2, EIF4B, ELAPOR1, ELF5, ELMO3, EPS8L1, ERBB3, ERGIC2, ESPL1, ESR1, ESRP2, F11R, FAM131A, FAM168A, FAM20B, FASLG, FAXDC2,
FBXW12, FCF1, FKBP4, FOXA1, FRAT1, FXR1, GAGE3, GATA3, GFER, GID8, GMEB2, GNAT3, GNGT1, GOLGA4, GPKOW, GPR107, GPR37L1, GREB1, GRHL2, GRPR, GRTP1, GSE1, GSTM3, GSTZ1, GTF2H2B,
GTF2H3, H2AJ, H2BC8, HAUS2, HELLS, HFE, HILPDA, HLTF, HMCES, HOXC10, HOXC6, HSD17B8, HSDL2, HSPA4L, IER3, IL1RN, INTS5, IRX5, ISG20L2, JAG2, JPT2, KATNIP, KAZALD1, KDM2A, KDM4B,
KDM5A, KLHL27, KLHL28, KREMEN2, KRT19, KRT8, L3MBTL1, LARP4B, LARS1, LDAF1, LDB1, LETMD1, LIN7B, LOC100170939, LOC100293553, LOC81691, LRBA, LRCH3, LRIG1, LRRC37A3, LRRFIP1, LSM3, LUC7L3, LYPD3, MACROD1,
MADD, MAGEF1, MAP3K12, MAP6D1, MAPK8, MAPKAPK5-AS1, MAPT, MBTPS1, MCCC1, MCCC2, MCM3AP, MED13L, MEN1, METTL25B, MFN1, MGP, MICALL2, MPP2, MRPL22, MRPL49, MRPL57, MRPS16, MRPS18B, MSX2, MTARC2,
MUC1, MXD4, MYG1, MYL6, MYNN, MYO1C, MZT2B, NAA40, NAAA, NACA, NCAM2, NCAPD3, NCBP2, NDE1, NDRG2, NDRG3, NDST4, NDUFA2, NDUFAB1, NDUFB1, NDUFB11, NDUFB5, NDUFS2, NECAB3, NEMP1,
NF1, NFATC2IP, NFRKB, NFS1, NFX1, NKTR, NLRP2, NOL3, NOTCH3, NPDC1, NPEPPS, NPFFR1, NSUN5P2, NUMA1, ODR4, OGA, OLFM1, OPA1, OR1F2P, OSBPL2, OTOR, OTUB1, OXR1, OXSM, P2RX2,
PAAF1, PAFAH2, PAGE4, PAK2, PAN2, PAQR6, PARL, PBX1, PCGF2, PDCD4, PDCD6, PDHB, PDXDC1, PFDN6, PGCKA1, PGR, PIDD1, PIEZO1, PIGZ, PIP, PITX1, PMS2P2, PODNL1, POLG2, POLL,
POLR2H, POMT1, PP14571, PPIL6, PPP1R2, PPP1R3D, PRDX2, PRKAG1, PRKCI, PRKDC, PRLR, PRRG4, PRUNE1, PTGER3, PUS3, PXMP4, RAB11FIP1, RAB14, RAB25, RAB26, RABGAP1, RACGAP1, RALGAPA1, RBM8A, RC3H2,
RFC4, RGL2, RHBDL1, RIDA, RIMS1, RIOK3, RIPPLY3, RMND1, ROGDI, RPL31, RPL35A, RSRC1, RTN2, RUBCN, SATB1, SBNO1, SCUBE3, SDHA, SDHAP1, SEC62, SEMA3F, SENP5, SERPINA6, SFTPB, SGSM2,
SH3YL1, SHANK2, SIAH2, SIDT2, SLC11A2, SLC1A2, SLC1A6, SLC25A16, SLC35A2, SLC35E1, SLC37A4, SLC50A1, SLC6A4, SMA4, SMARCD2, SMC4, SNAPC3, SNORA21, SNRNP35, SNX16, SORL1, SPA17, SPDEF, SPG7, SPIN2A,
SPTLC2, SQSTM1, SRP54, SRRM2, SSH3, ST14, STAG3L1, SUGP2, SUOX, SUZ12P1, SYCP2, SYNGR1, SYNJ2BP, TAF1C, TAOK1, TCAF1, TCF25, TESMIN, TFRC, TGIF2, TIMELESS, TIMM17B, TJP3, TLR5, TM7SF2,
TMCO6, TMEM132A, TMEM134, TMEM186, TMEM40, TMT1A, TNFAIP2, TOB1, TOMM70, TP53I11, TP53I3, TPTE, TRA2A, TRAPPC4, TRIM33, TRMT61A, TRPS1, TRPV6, TSFM, TSPAN31, TSR1, TTC17, TTC3, TTC39A, TTF1,
TUBBP5, UBE3A, UBN1, UBXN7, ULK1, UPK3B, UQCRC2, USP13, USP22, VASH2, VAV3, VCX2, VEZF1, VPS37C, VPS8, WAPL, WDR55, WNK1, WWC3, XBP1, XPNPEP3, XYLT2, YBX2, YEATS2, YIF1B,
ZBTB3, ZBTB43, ZBTB5, ZDHHC11, ZFC3H1, ZMYM2, ZNF135, ZNF609, ZNF652, ZNF665, ZNF692, ZNF721, ZNF814, ZNF83, ZSCAN18
